Organism: Macaca mulatta
Source: Gene Ontology annotations
Aspect: biological process
Further genes annotated only to more specific terms: 437
Evidence codes: IBA biological aspect of ancestor; IEA electronic annotation

Genes annotated directly (1):
- CCN2 (cellular communication network factor 2): involved in, IBA; IEA

Genes annotated directly: involved in, IBA (7):
CCN3, CCN4, CCN5, FGFR1, CCN1, PPP1R13L, CCN6

Genes annotated directly: involved in, IEA (33):
- LRP5 (LDL receptor related protein 5)
- GSK3B (glycogen synthase kinase 3 beta)
- AR (androgen receptor)
- WNT3 (Wnt family member 3)
- AGER (advanced glycosylation end-product specific receptor)
- ACVR1 (activin A receptor type 1)
- TGFB1 (transforming growth factor beta 1)
- HSP90AB1 (heat shock protein 90 alpha family class B member 1)
- NEUROD1 (neuronal differentiation 1)
- BMP4 (bone morphogenetic protein 4)
- TGFB3 (transforming growth factor beta 3)
- BCL6 (BCL6 transcription repressor)
- TP63 (tumor protein p63)
- PTN (pleiotrophin)
- MTOR (mechanistic target of rapamycin kinase)
- BMP7 (bone morphogenetic protein 7)
- SERPINF2 (serpin family F member 2)
- HMGB1 (high mobility group box 1)
- DLX2 (distal-less homeobox 2)
- BMPR2 (bone morphogenetic protein receptor type 2)
- ZNF10 (zinc finger protein 10)
- ISL1 (ISL LIM homeobox 1)
- GDPD5 (glycerophosphodiester phosphodiesterase domain containing 5)
- BMP6 (bone morphogenetic protein 6)
- PLA2G3 (phospholipase A2 group III)
- INSM1 (INSM transcriptional repressor 1)
- TP73 (tumor protein p73)
- BMP2 (bone morphogenetic protein 2)
- ACVRL1 (activin A receptor like type 1)
- DLX1 (distal-less homeobox 1)
- F6W2A6
- GDF6 (growth differentiation factor 6)
- TGFB2 (transforming growth factor beta 2)

GO term: positive regulation of cell differentiation
Any process that activates or increases the frequency, rate or extent of cell differentiation.
Identifier: GO:0045597
Synonyms: up regulation of cell differentiation; up-regulation of cell differentiation; upregulation of cell differentiation
Parent terms: is a regulation of cell differentiation; is a positive regulation of cellular process; is a positive regulation of developmental process
Regulates: positively regulates cell differentiation
Child terms with annotated genes: positive regulation of cell fate commitment (5); positive regulation of epithelial to mesenchymal transition (42); positive regulation of cell development (209); positive regulation of macrophage derived foam cell differentiation (16); positive regulation of epithelial cell differentiation (41); positive regulation of chondrocyte differentiation (11); positive regulation of fat cell differentiation (34); positive regulation of myeloid cell differentiation (72); positive regulation of myoblast differentiation (16); positive regulation of neuron differentiation (30); positive regulation of osteoblast differentiation (43); positive regulation of pigment cell differentiation (1); positive regulation of muscle cell differentiation (42); positive regulation of cardiac endothelial to mesenchymal transition (1); positive regulation of hematopoietic progenitor cell differentiation (5); positive regulation of endodermal cell differentiation (1); positive regulation of cardiocyte differentiation (11); positive regulation of mesodermal cell differentiation (2); positive regulation of stem cell differentiation (17); positive regulation of skeletal muscle cell differentiation (5); positive regulation of tendon cell differentiation (1); positive regulation of vasculogenesis (9)
